Organism: Homo sapiens
Source: miEAA, miRPathDB GO Molecular function mature

microRNAs (1):
- hsa-miR-4789-3p

microRNA set: neurotransmitter transporter activity
